abolished protein kinase activity in response to osmotic stress
Schizosaccharomyces pombe, PomBase single-locus phenotype annotations

A molecular function phenotype in which a protein kinase activity is absent during a cellular response to  osmotic stress.

Identifier: FYPO:0008263
Parent terms: is a abolished protein kinase activity

Genes whose perturbation gives this phenotype (1):
- rho2 (Rho family GTPase Rho2): rho2delta (deletion, Western blot assay) PMID:24498240
